Urofacial syndrome
Homo sapiens, Orphanet rare diseases and associated genes

A rare syndromic urinary tract malformation characterized by the association of severe voiding dysfunction and inversion of facial expression when the child smiles or cries.

Identifier: ORPHA:2704
Parent terms: is a Syndromic renal or urinary tract malformation

Associated genes (2):
- HPSE2 (heparanase 2 (inactive)): disease-causing germline mutation(s), PMID:23967498
- LRIG2 (leucine rich repeats and immunoglobulin like domains 2): disease-causing germline mutation(s), PMID:23313374 PMID:23967498
